GO term: deoxynucleotide transport
Species: Drosophila melanogaster
Database: Gene Ontology annotations
Description: The directed movement of a deoxynucleotide, a deoxyribonucleoside in ester linkage to phosphate, commonly at the 5' position of deoxyribose, into, out of or within a cell.
Identifier: GO:0030302
Parent terms: is a nucleotide transport; is a carbohydrate derivative transport
Aspect: biological process
Evidence codes: IMP mutant phenotype

Genes annotated directly (1):
- Rim2 (Replication in mitochondria 2): involved in, IMP PMID:24469456
